# Decreased Cornea Stroma Thickness MP:0003092

Organism: Mus musculus
Source: Enrichr library MGI Mammalian Phenotype Level 4 2024
Set type: genes associated with a phenotype
Resource: http://www.informatics.jax.org/

Genes (10):
B3gnt7, Chst5, Col5a2, Col8a1, Col8a2, Dpt, Lgr4, Lum, Tgfb2, ZNF469
